# TMEM14B

Organism: Homo sapiens
Source: Harmonizome dataset Pathway Commons Protein-Protein Interactions
Set type: interacting protein
Association: protein-protein associations from low-throughput or high-throughput protein-protein interaction data
Measurement: association by data aggregation

transmembrane protein 14B.  (NCBI Entrez Gene Database, 81853)

Genes (11):
- AGTRAP (angiotensin II receptor associated protein)
- CREB3 (cAMP responsive element binding protein 3)
- KHDRBS2 (KH RNA binding domain containing, signal transduction associated 2)
- MID2 (midline 2)
- NCSTN (nicastrin)
- NRF1 (nuclear respiratory factor 1)
- PPP2R3B (protein phosphatase 2 regulatory subunit B''beta)
- SDHA (succinate dehydrogenase complex flavoprotein subunit A)
- SFXN1 (sideroflexin 1)
- SRSF3 (serine and arginine rich splicing factor 3)
- SRSF5 (serine and arginine rich splicing factor 5)

Link: http://www.ncbi.nlm.nih.gov/gene/81853
